# dol-P-Man:Man(7)GlcNAc(2)-PP-Dol alpha-1,6-mannosyltransferase activity

Organism: Rattus norvegicus
Source: Gene Ontology annotations
Aspect: molecular function
Evidence codes: IEA electronic annotation; ISO sequence orthology

Catalysis of the reaction: an alpha-D-Man-(1->2)-alpha-D-Man-(1->2)-alpha-D-Man-(1->3)-[alpha-D-Man-(1->2)-alpha-D-Man-(1->3)-alpha-D-Man-(1->6)]-beta-D-Man-(1->4)-beta-D-GlcNAc-(1->4)-alpha-D-GlcNAc-diphospho-di-trans,poly-cis-dolichol + a di-trans,poly-cis-dolichyl beta-D-mannosyl phosphate = an alpha-D-Man-(1->2)-alpha-D-Man-(1->2)-alpha-D-Man-(1->3)-[alpha-D-Man-(1->2)-alpha-D-Man-(1->3)-[alpha-D-Man-(1->6)]-alpha-D-Man-(1->6)]-beta-D-Man-(1->4)-beta-D-GlcNAc-(1->4)-alpha-D-GlcNAc-diphospho-di-trans,poly-cis-dolichol + a di-trans,poly-cis-dolichyl phosphate + H+.

Genes annotated directly (1):
- Alg12 (ALG12, alpha-1,6-mannosyltransferase): enables, IEA; ISO

Identifier: GO:0052917
Synonyms: dolichyl-P-mannose:Man(7)GlcNAc(2)-PP-dolichyl mannosyltransferase activity; dolichyl-pyrophosphate Man7GlcNAc2 alpha-1,6-mannosyltransferase activity
Parent terms: is a alpha-1,6-mannosyltransferase activity; is a GlcNAc(2)-PP-Dol mannosyltransferase activity
